Disease: vitamin D-dependent rickets
Species: Xenopus laevis
Database: Alliance of Genome Resources disease annotations
Description: A bone development disease that is characterized by softening and weakening of the bones, hypocalcemia, high levels of parathyroid hormone and hypophosphatemia.
Identifier: DOID:0080883
Parent terms: is a bone development disease; is a rickets
Child terms with annotated genes: vitamin D-dependent rickets type 2A (2); vitamin D-dependent rickets type 1A (2); vitamin D-dependent rickets type 1B (2)
Evidence codes: IEA electronic annotation

Associated genes (2):
- cyp3a4.2.L (cytochrome P450 family 3 subfamily A member 4, gene 2 L homeolog): implicated via orthology, IEA based on CYP3A4 (Hsa)
- cyp3a4.L (cytochrome P450 family 3 subfamily A member 4, gene 1 L homeolog): implicated via orthology, IEA based on CYP3A4 (Hsa)

Further genes annotated to more specific terms (6):
- cyp2r1.S (cytochrome P450 family 2 subfamily R member 1 S homeolog)
- cyp27b1.L (cytochrome P450 family 27 subfamily B member 1 L homeolog)
- vdr.L (vitamin D receptor L homeolog)
- cyp2r1.L (cytochrome P450 family 2 subfamily R member 1 L homeolog)
- vdr.S (vitamin D receptor S homeolog)
- cyp27b1.S (cytochrome P450 family 27 subfamily B member 1 S homeolog)
